GO term: striated muscle myosin thick filament
Species: Sus scrofa
Database: Gene Ontology annotations
Description: Bipolar filaments formed of polymers of a muscle-specific myosin II isoform, found in the middle of sarcomeres in myofibrils.
Identifier: GO:0005863
Parent terms: is a myosin filament; is a myofilament; part of sarcomere
Aspect: cellular component
Evidence codes: IEA electronic annotation

Genes annotated directly (2):
- MYBPC3 (myosin binding protein C3): located in, IEA
- TRIM32 (tripartite motif containing 32): located in, IEA
